Transcription factor: HOXD8 (homeobox D8)
Species: Homo sapiens
Database: ChEA3 tissue library, liver
Content: genes co-expressed with the factor in samples of this tissue

Co-expressed genes (300):
HOXA9 HOXA10 LAMA4 MMRN1 CCDC140 APLN HOXA11 ACVRL1 ADAMTS18 HOXD3 CRIM1 PLOD2 AKAP12 HSPD1P16 MMRN2 PNMA2 RAX PROCR SERPINE1 LBX1 ECSCR R3HDM2P1 PCDH10 HOXD11 PTX3
VWF TXNDC5 CAV1 SPOCK1 CDH5 MCAM PAX3 UNCX SNAPC1 MYCT1 SLC32A1 RP11-298A10.2 PFKP ABCA3 RP11-460B17.1 SPACDR CRYBG3 EFEMP1 EGFL7 NRN1 DNAH8 CYP26C1 GALNT1 BHLHE23 CH17-296N19.1
EHD4 TUBB6 GLCE PECAM1 EPB41L3 OLIG2 TINAGL1 POFUT4 LOX RGS5 ELAPOR2 HTR1B OR2BH1P EDN1 BMX PLXNA2 ZNF355P BMP6 FLT1 HOXA5 KCNAB1 KLHL4 TIE1 CALCRL CAVIN1
DCHS1 ITGA5 HOXA6 EEF1A1 HOXD10 RPS20P31 ESM1 ADGRG6 CNTNAP3 COL13A1 FEZF1 BMAL2 FRMPD4 SWAP70 WSCD1 HOXA7 IGKV1OR-2 SASH1 VEGFC MGARP RP11-331F4.4 ADGRL4 CD59 MYO5A EPAS1
MECOM HHIP CD9 KSR2 THBS1 DNAH11 SLFN11 EMCN FGD5 ARSJ NUDCD1 CCNY SMURF2 MYOF HOXD9 ARHGAP24 RP11-460N11.2 NEUROG2 TRPC4 VWFP1 TMEM158 CEP170 ZDHHC13 CEP55 CCDC190
NLGN1 IGKV1OR-3 PPM1F RAB8B TEK RELL1 KBTBD11-OT1 NKX6-1 HSPA12B NYAP1 CLEC14A NRIP3 PREX2 SHROOM4 TPM4 SLC7A11 CD93 GALNT15 ARHGAP31 AFAP1 RPSAP52 ECE1 AKT3 RP11-57K17.1 EPHA8
SLC6A6 LATS2 CNTNAP3B NKX3-2 IRX4 POGLUT3 ODAD2 KIAA1549L RP11-382A20.3 RP11-295P22.2 PLAT RAI14 AFAP1L1 HSPG2 PAM STEAP1B SRGN ALKBH5 AP005901.1 RCN3 FBLIM1 CSTP1 EN1 TNFRSF10D HOXB4
PTPN14 MYH9 FLNB BCAR1 SOX7 ULBP1 CLIC4 ARHGEF28 PLA2G3 BTBD10 SEMA3F PTGFRN RBM17P3 RP11-101E3.5 DNASE1L1 GPR176 WDFY1 SLC6A8 GATA2 SLC4A7 SRPX2 OR7E2P ARHGEF10 FAM43A SNRK
LUZP1 EN2 TNPO1 FEZ2 NFU1P2 BNIP3P4 CLDN11 CLMB ARAP3 PITRM1 TIPE3 TRIO LRRC8C RECQL AC092664.1 GNG12 DDHD2 LRCH2 INSM1 PALM EBF2 PLXNA4 EOGT GPR161 CDC50A
RP11-331H2.4 SPATS2 ONECUT1 RP11-301G23.1 RP11-203P23.2 RHOJ PLEKHG5 LSM11 MTHFD1L ERAP2 DHH METRNL CTNNAL1 LOXL2 RP11-811O14.1 RP11-644F5.15 CCNA1 CUL4B SNX25 SHE SMS GLTP RASIP1 BCL6B RP11-155G14.5
MEIOB CDCP1 SPIRE1 GALNT8 NXN PGM2 YEATS2 CYCSP40 IFNE HOXB7 FAM107A GBE1 PTTG1IP SAMD8 FHL2 DPYSL4 EDC3 PMCH ESYT2 ABL2 MICB DDX50 BCR HRH1 SPOCD1
DESI2 RPEP1 RASSF8 ATL3 SAP30 GPR50 ICAM2 STX6 CCDC188 RP11-355I22.8 VIM RIC1 AXL RBMS2 FKBP14 KIF20A CACNA2D1 EIF4H IKBIP KIF5B ERICH4 MSMP NBL1 MB21D2 TLR4
